Gene set: PMC8000126 F7
Species: Homo sapiens
Database: Enrichr library PFOCR Pathways 2023
Study: PMC8000126
Set type: genes read from a pathway figure of a published paper
Resource: https://pfocr.wikipathways.org/

Genes (21):
ACE2 APC BAMBI CER1 CUL1 DAAM1 INVS JUN NLK NOTUM RBX1 RBX1-PS ROCK2 RYK SIAH1 SKP1 SMAD3 SMAD4 SOST TRA TRB
